PMC7943808-41467 2021 Article 21795.pdf-63-TBX21 TBX21
Homo sapiens, Enrichr library Rummagene transcription factors

Study: PMC7943808
Set type: gene sets mined from supplementary tables of open-access papers
Resource: https://rummagene.com/

Genes (19):
- ANXA1 (annexin A1)
- CCL4 (C-C motif chemokine ligand 4)
- CCL4L1 (C-C motif chemokine ligand 4 like 1)
- CCL4L2 (C-C motif chemokine ligand 4 like 2)
- CCL5 (C-C motif chemokine ligand 5)
- CD27 (CD27 molecule)
- CXCL13 (C-X-C motif chemokine ligand 13)
- CXCR5 (C-X-C motif chemokine receptor 5)
- FOXP3 (forkhead box P3)
- HIF1A (hypoxia inducible factor 1 subunit alpha)
- ICOS (inducible T cell costimulator)
- IFI44L (interferon induced protein 44 like)
- IKZF2 (IKAROS family zinc finger 2)
- IL2RA (interleukin 2 receptor subunit alpha)
- IL7R (interleukin 7 receptor)
- MKI67 (marker of proliferation Ki-67)
- RSAD2 (radical S-adenosyl methionine domain containing 2)
- TNFRSF4 (TNF receptor superfamily member 4)
- TOX (thymocyte selection associated high mobility group box)
